Organism: Homo sapiens
Source: Harmonizome dataset HMDB Metabolites of Enzymes
Set type: metabolite
Association: protein-metabolite associations by manual literature curation
Measurement: association by literature curation

Genes (34):
APOA1, PNLIP, P4HB, LIPA, PNPLA3, LIPF, CEL, MGLL, PLB1, APOE, PNLIPRP2, LPL, SLC27A1, CES1, CD36, APOC3, LIPE, MOGAT1, MTTP, PNPLA4, LIPC, DGAT1, APOA4, CETP, CPT2,
PNLIPRP1, APOB, CPT1A, DGAT2, MOGAT2, MOGAT3, LIPG, CPT1B, APOA5

Set: TG(18:0/20:5(5Z,8Z,11Z,14Z,17Z)/22:6(4Z,7Z,10Z,13Z,16Z,19Z))
Link: http://www.hmdb.ca/metabolites/HMDB45395
